Organism: Homo sapiens
Source: MSigDB 2026.2.Hs, GO biological process

Members (248):
AANAT, ADA, ADCY1, ADNP, ADORA1, ADORA2A, ADRB1, AGRP, AHR, AMH, ASS1, ATF4, ATF5, ATG7, ATOH7, BDNF, BECN1, BHLHE40, BHLHE41, BLOC1S6, BMAL1, BMAL2, BMPR1B, BTBD9, BTRC,
C3orf70, CA12, CARTPT, CASP2, CASP3, CAVIN3, CCAR2, CDK1, CGA, CHRNB2, CIART, CIPC, CLDN4, CLOCK, CREB1, CRH, CRTC1, CRY1, CRY2, CSF2, CSNK1D, CSNK1E, CUL1, DDB1, DRD2,
DRD3, DRD4, DYRK1A, EGR1, EGR3, ELOVL4, ENOX2, EP300, EREG, EZH2, F7, FBXL21P, FBXL3, FBXW11, FBXW7, FSHB, FSHR, FXR1, GABRB1, GDF9, GFPT1, GHRH, GHRHR, GHRL, GNA11,
GNAQ, GNRH1, GPR157, GPR176, GSK3B, HAS2, HCRTR2, HDAC1, HDAC2, HDAC3, HEBP1, HNF4A, HNRNPD, HNRNPU, HTR7, HUWE1, ID1, ID2, ID3, ID4, IGF1, IMPDH2, INHBA, JUND, KAT5,
KCNA2, KCND2, KDM2A, KDM5A, KDM8, KLF10, KLF9, KMT2A, LEP, LGR4, LHCGR, MAGED1, MAGEL2, MAPK10, MAPK8, MAPK9, MC3R, MDK, METTL3, MMP19, MMP2, MSTN, MTA1, MTNR1A, MTNR1B,
MTOR, MTTP, MYBBP1A, MYCBP2, NAMPT, NCOA1, NCOA2, NCOR1, NCOR2, NDUFA9, NFIL3, NFILZ, NGF, NGFR, NKX2-1, NLGN1, NMU, NOCT, NONO, NOS2, NOTCH1, NPAS2, NPPC, NPR2, NPS,
NPY5R, NR0B2, NR1D1, NR1D2, NR1H3, NR5A2, NRIP1, NTRK1, NTRK2, NTRK3, NUDT12, OGT, OPN3, OPN4, OPN5, OPRK1, PARP1, PASD1, PCNA, PDE6B, PDGFRA, PER1, PER2, PER3, PIWIL2,
PLN, PML, PPARA, PPARG, PPARGC1A, PPP1CA, PPP1CB, PPP1CC, PRKAA1, PRKAA2, PRKCG, PRKDC, PRMT5, PROKR1, PROKR2, PROX1, PSPC1, PTEN, PTGDS, PTGER1, PTN, PTPRN, RAI1, RBM4, RBM4B,
RBX1, RELB, RETN, ROBO2, ROCK2, RORA, RORB, RORC, RPE65, SCN10A, SCN11A, SCN9A, SERPINF1, SFPQ, SIAH2, SIK1, SIN3A, SIRT1, SIRT6, SKP1, SLC26A6, SLC6A4, SLIT2, SLIT3, SPSB4,
SREBF1, SRRD, SUV39H1, SUV39H2, TARDBP, TGFB2, TGFB3, THRAP3, TIMELESS, TNF, TNFAIP6, TNFRSF11A, TOP1, TOP2A, TP53, TYRO3, UBE3A, USP2, USP7, USP9X, ZFHX3, ZNF830, ZP3

Gene set: GOBP_RHYTHMIC_PROCESS
rhythmic process
Exact source: GO:0048511
